M2 macrophage, Pancreas, Pancreatic tumor
Mus musculus, CellMarker 2.0

Cell Ontology: CL:0000890
Papers: Multiomic characterization of pancreatic cancer-associated macrophage polarization reveals deregulated metabolic programs driven by the GM-CSF-PI3K pathway. Frontiers in immunology 2020 (PMID 32174923)
Tissue: Pancreas
Condition: Pancreatic tumor

Marker genes (4):
- Chil3 (chitinase-like 3): experiment (PMID 32174923)
- Retnla (resistin like alpha): reported as Fizz1; experiment (PMID 32174923)
- Il4i1 (interleukin 4 induced 1): experiment (PMID 32174923)
- Arg1 (arginase, liver): experiment (PMID 32174923)
